Neural cells, Multiple tissues
Homo sapiens, singleCellBase

Subtypes: Cortical connecting tubule principal cells
Papers: Localization of Cell Receptor-Related Genes of SARS-CoV-2 in the Kidney through Single-Cell Transcriptome Analysis
Tissue: Multiple tissues

Markers, PMID 32903321 (1):
CALB1
